Set: 7-hydroxy-4-trifluoromethylcoumarin
Species: Homo sapiens
Database: Harmonizome dataset CTD Gene-Chemical Interactions
Link: http://ctdbase.org/detail.go?type=chem&acc=C084236
Set type: chemical
Association: gene-chemical associations by manual literature curation
Measurement: association by literature curation

Genes (9):
- CYP1A2 (cytochrome P450 family 1 subfamily A member 2)
- CYP2B6 (cytochrome P450 family 2 subfamily B member 6)
- CYP2C19 (cytochrome P450 family 2 subfamily C member 19)
- CYP2E1 (cytochrome P450 family 2 subfamily E member 1)
- UGT1A1 (UDP glucuronosyltransferase family 1 member A1)
- UGT1A6 (UDP glucuronosyltransferase family 1 member A6)
- UGT1A9 (UDP glucuronosyltransferase family 1 member A9)
- UGT2B15 (UDP glucuronosyltransferase family 2 member B15)
- UGT2B7 (UDP glucuronosyltransferase family 2 member B7)
